# central nervous system neoplasms; central nervous system tumors; lymphoma

Organism: Homo sapiens
Source: Harmonizome dataset GAD Gene-Disease Associations
Set type: disease
Association: gene-disease associations curated from genetic association studies
Measurement: genetic association by data aggregation from genome-wide association and other genetic association studies

disease cluster belonging to disease group cancer (Genetic Association Database)

Genes (7):
RFC1, CBS, MTHFR, TYMS, DHFR, MTR, TCN2
